Organism: Homo sapiens
Source: Harmonizome dataset GeneRIF Biological Term Annotations
Set type: biological term
Association: gene-biological term associations from literature-supported statements describing functions of genes
Measurement: association by literature curation

Genes (97):
- COMT (catechol-O-methyltransferase)
- ATXN3 (ataxin 3)
- COL9A3 (collagen type IX alpha 3 chain)
- SFTPA2 (surfactant protein A2)
- MVP (major vault protein)
- CGA (glycoprotein hormones, alpha polypeptide)
- APOE (apolipoprotein E)
- ADRB1 (adrenoceptor beta 1)
- IAPP (islet amyloid polypeptide)
- LMNA (lamin A/C)
- FKBP5 (FKBP prolyl isomerase 5)
- FGF21 (fibroblast growth factor 21)
- PDGFRA (platelet derived growth factor receptor alpha)
- GATA6 (GATA binding protein 6)
- MPZ (myelin protein zero)
- APLN (apelin)
- ATP7A (ATPase copper transporting alpha)
- IGF1 (insulin like growth factor 1)
- RYR1 (ryanodine receptor 1)
- ICAM1 (intercellular adhesion molecule 1)
- RBP4 (retinol binding protein 4)
- PDCD1 (programmed cell death 1)
- SYK (spleen associated tyrosine kinase)
- EGFR (epidermal growth factor receptor)
- ASXL1 (ASXL transcriptional regulator 1)
- RARB (retinoic acid receptor beta)
- CST3 (cystatin C)
- HPSE (heparanase)
- MAOA (monoamine oxidase A)
- HFE (homeostatic iron regulator)
- PFN1 (profilin 1)
- MICA (MHC class I polypeptide-related sequence A)
- MYBPC3 (myosin binding protein C3)
- MAOB (monoamine oxidase B)
- TXNIP (thioredoxin interacting protein)
- ABCB1 (ATP binding cassette subfamily B member 1)
- AGTR1 (angiotensin II receptor type 1)
- MTHFR (methylenetetrahydrofolate reductase)
- UIMC1 (ubiquitin interaction motif containing 1)
- SELL (selectin L)
- FLT1 (fms related receptor tyrosine kinase 1)
- TCF7L2 (transcription factor 7 like 2)
- RAN (RAN, member RAS oncogene family)
- LEP (leptin)
- THRA (thyroid hormone receptor alpha)
- NCAM1 (neural cell adhesion molecule 1)
- CNDP1 (carnosine dipeptidase 1)
- NPPB (natriuretic peptide B)
- BMP4 (bone morphogenetic protein 4)
- DSP (desmoplakin)
- TSHR (thyroid stimulating hormone receptor)
- LPA (lipoprotein(a))
- LILRB1 (leukocyte immunoglobulin like receptor B1)
- HSD11B2 (hydroxysteroid 11-beta dehydrogenase 2)
- CST6 (cystatin E/M)
- NQO1 (NAD(P)H quinone dehydrogenase 1)
- AIFM1 (apoptosis inducing factor mitochondria associated 1)
- INS (insulin)
- BRCA1 (BRCA1 DNA repair associated)
- CHI3L1 (chitinase 3 like 1)
- CNTNAP2 (contactin associated protein 2)
- NPM1 (nucleophosmin 1)
- GSTP1 (glutathione S-transferase pi 1)
- TP53 (tumor protein p53)
- GATA2 (GATA binding protein 2)
- CYBA (cytochrome b-245 alpha chain)
- PON1 (paraoxonase 1)
- SERPINA12 (serpin family A member 12)
- JAK2 (Janus kinase 2)
- GATA4 (GATA binding protein 4)
- RUNX1 (RUNX family transcription factor 1)
- TLR9 (toll like receptor 9)
- APP (amyloid beta precursor protein)
- TSHB (thyroid stimulating hormone subunit beta)
- CDKN1A (cyclin dependent kinase inhibitor 1A)
- KIT (KIT proto-oncogene, receptor tyrosine kinase)
- ERBB2 (erb-b2 receptor tyrosine kinase 2)
- SNCA (synuclein alpha)
- TNF (tumor necrosis factor)
- PGF (placental growth factor)
- NUCB2 (nucleobindin 2)
- NR3C1 (nuclear receptor subfamily 3 group C member 1)
- STX1A (syntaxin 1A)
- SELPLG (selectin P ligand)
- COL9A2 (collagen type IX alpha 2 chain)
- PTPN22 (protein tyrosine phosphatase non-receptor type 22)
- IGHMBP2 (immunoglobulin mu DNA binding protein 2)
- ABCA1 (ATP binding cassette subfamily A member 1)
- PRL (prolactin)
- PTH (parathyroid hormone)
- DNM2 (dynamin 2)
- SELP (selectin P)
- GH1 (growth hormone 1)
- GCK (glucokinase)
- ADM (adrenomedullin)
- PHLDA2 (pleckstrin homology like domain family A member 2)
- GNAQ (G protein subunit alpha q)

Gene set: overt
